Organism: Homo sapiens
Source: Rat Genome Database disease ontology annotations
Evidence codes: EXP inferred from experiment; IAGP association of genotype and phenotype; ISS sequence or structural similarity

Genes annotated directly (8):
- AKT2 (AKT serine/threonine kinase 2): EXP from CTD PMID:19793595
- CAV1 (caveolin 1): EXP from CTD PMID:19793595
- CIDEC (cell death inducing DFFA like effector c): EXP from CTD
- LIPE (lipase E, hormone sensitive type): EXP from CTD
- LMNA (lamin A/C): EXP from CTD PMID:12844477; IAGP from ClinVar; IAGP from ClinVar PMID:10080180; 26 more
- PLIN1 (perilipin 1): EXP from CTD
- PPARG (peroxisome proliferator activated receptor gamma): EXP from CTD PMID:19793595; IAGP from ClinVar PMID:21479595; ISS from MouseDO
- ZMPSTE24 (zinc metallopeptidase STE24): ISS from MouseDO

Further genes annotated to more specific terms (3):
ADRA2A, NOTCH3, PLAAT3

Disease: familial partial lipodystrophy
A partial lipodystrophy characterized by abnormal subcutaneous adipose tissue distribution beginning in late childhood or early adult life.
Identifier: DOID:0050440
Synonyms: familial partial lipodystrophies; Koberling Dunnigan Syndrome; reverse partial lipodystrophies; reverse partial lipodystrophy
Parent terms: is a partial lipodystrophy
Child terms with annotated genes: familial partial lipodystrophy type 2 (1); familial partial lipodystrophy type 5 (1); familial partial lipodystrophy type 3 (1); familial partial lipodystrophy type 4 (1); familial partial lipodystrophy type 6 (1); familial partial lipodystrophy type 1 (1); Familial Partial Lipodystrophy Type 7 (1); Familial Partial Lipodystrophy Type 8 (1); Familial Partial Lipodystrophy Type 9 (1)
